Organism: Mus musculus
Source: TFLink, small-scale evidence

Targets (1):
- Rho (rhodopsin): inferred by curator [TRRUST]; PMID 15689355, 29087512

Transcription factor: Nr2e3 (nuclear receptor subfamily 2, group E, member 3)
